acrocephalosyndactylia
Danio rerio, Alliance of Genome Resources disease annotations

A synostosis that results in craniosynostosis and syndactyly.

Identifier: DOID:12960
Synonyms: Acrocephalosyndactyly (Apert); Acrocephalosyndactyly, Type 1; Acrocephaly, Skull Asymmetry, and Mild Syndactyly; ACS1; Apert Crouzon Disease; Apert Syndrome
Parent terms: is a syndactyly; is a synostosis; is a craniosynostosis
Child terms with annotated genes: Carpenter syndrome (2); Pfeiffer syndrome (3); Greig cephalopolysyndactyly syndrome (1); Saethre-Chotzen syndrome (5)
Evidence codes: IEA electronic annotation

Associated genes (5):
- fgfr1b (fibroblast growth factor receptor 1b): implicated via orthology, IEA based on FGFR1 (Hsa)
- twist1a (twist family bHLH transcription factor 1a): implicated via orthology, IEA based on TWIST1 (Hsa)
- twist1b (twist family bHLH transcription factor 1b): implicated via orthology, IEA based on TWIST1 (Hsa)
- fgfr2 (fibroblast growth factor receptor 2): implicated via orthology, IEA based on FGFR2 (Hsa), Fgfr2 (Mmu); IEA based on FGFR2 (Hsa)
- fgfr1a (fibroblast growth factor receptor 1a): implicated via orthology, IEA based on FGFR1 (Hsa)

Further genes annotated to more specific terms (5):
gli3, megf8, rab23, twist2, twist3
